# increased level of amino acid catabolism gene mRNA during vegetative growth

Organism: Schizosaccharomyces pombe
Source: PomBase single-locus phenotype annotations

A cell phenotype observed in the vegetative growth phase of the life cycle in which the amount of one or more amino acid catabolism RNAs measured in a cell is higher than normal (i.e. higher than observed in wild-type cells). Amino acid catabolism RNAs are transcribed from genes whose products are involved in amino acid catabolism.

Genes whose perturbation gives this phenotype (1):
- toe2 (protein toe2): toe2+ (wild_type, Overexpression, transcript expression level) PMID:23695302

Further genes annotated to more specific terms (1):
toe3

Identifier: FYPO:0004389
Synonyms: increased level of amino acid catabolism gene RNA during vegetative growth; increased level of amino acid catabolism gene transcripts during vegetative growth
Parent terms: is a increased level of amino acid metabolism gene mRNA during vegetative growth
Child terms with annotated genes: increased level of arginine catabolism gene mRNA during vegetative growth (1)
